Organism: Homo sapiens
Source: Harmonizome dataset GWASdb SNP-Phenotype Associations
Set type: phenotype
Association: gene-phenotype associations by manual GWAS curation
Measurement: genetic association by data aggregation from genome-wide association and other genetic association studies

Genes (9):
- PVT1 (Pvt1 oncogene)
- SLC7A14 (solute carrier family 7 member 14)
- THRB (thyroid hormone receptor beta)
- PLGRKT (plasminogen receptor with a C-terminal lysine)
- MMP14 (matrix metallopeptidase 14)
- CEP350 (centrosomal protein 350)
- ADAMTS2 (ADAM metallopeptidase with thrombospondin type 1 motif 2)
- ETV1 (ETS variant transcription factor 1)
- SHC4 (SHC adaptor protein 4)

Gene list: pleural mesothelioma
A Malignant mesothelioma originating from cells of the pleura (the thin layer of mesothelium lining the lungs). Pleural mesothelioma is the most common form of mesothelioma. (Human Phenotype Ontology, HP_0100002)
Link: http://jjwanglab.org/gwasdb/gwasdb2/gwasdb2/go_trait/HP:0100002
